4-aminobenzoyl-glycyl-prolyl-leucyl-alanine hydroxamic acid
Homo sapiens, Harmonizome dataset CTD Gene-Chemical Interactions

Link: http://ctdbase.org/detail.go?type=chem&acc=C095170
Set type: chemical
Association: gene-chemical associations by manual literature curation
Measurement: association by literature curation

Genes (7):
BDNF, IL1B, IL4, MMP9, PLAT, PLG, TNF
